Carboxylic Acid Binding (GO:0031406)
Homo sapiens, Enrichr library GO Molecular Function 2026

Set type: genes annotated to a Gene Ontology molecular function
Resource: http://www.geneontology.org/

Genes (26):
- AKR1C1 (aldo-keto reductase family 1 member C1)
- AKR1C2 (aldo-keto reductase family 1 member C2)
- AMBP (alpha-1-microglobulin/bikunin precursor)
- C1QBP (complement C1q binding protein)
- CCDC144A (coiled-coil domain containing 144A)
- CD44 (CD44 molecule (IN blood group))
- CEMIP (cell migration inducing hyaluronidase 1)
- CHODL (chondrolectin)
- EPDR1 (ependymin related 1)
- HIF1AN (hypoxia inducible factor 1 subunit alpha inhibitor)
- HYAL2 (hyaluronidase 2)
- IMPG1 (interphotoreceptor matrix proteoglycan 1)
- IMPG2 (interphotoreceptor matrix proteoglycan 2)
- ITIH1 (inter-alpha-trypsin inhibitor heavy chain 1)
- ITIH2 (inter-alpha-trypsin inhibitor heavy chain 2)
- LAYN (layilin)
- LYVE1 (lymphatic vessel endothelial hyaluronan receptor 1)
- MAG (myelin associated glycoprotein)
- PCK1 (phosphoenolpyruvate carboxykinase 1)
- PHYH (phytanoyl-CoA 2-hydroxylase)
- PSAP (prosaposin)
- RTN4R (reticulon 4 receptor)
- STAB2 (stabilin 2)
- TNFAIP6 (TNF alpha induced protein 6)
- USP17L24 (ubiquitin specific peptidase 17 like family member 24)
- VCAN (versican)
